Phenotype: absent prechordal plate
Species: Mus musculus
Database: Mouse Genome Informatics, Mammalian Phenotype annotations of single-gene genotypes
Description: absence of the horseshoe-shaped thickening of the endoderm at the cranial (rostral) end of the primitive streak formed by the involution of Spemann's organizer cells which, together with the notochord, induces the formation of the neural plate from the overlying ectodermal cells and contributes mesodermal type cells to the surrounding tissue
Identifier: MP:0004388
Parent terms: is a abnormal prechordal plate morphology

Genes whose perturbation gives this phenotype (4):
- Cnbp (cellular nucleic acid binding protein): Cnbp<m1Hrb>/Cnbp<m1Hrb> PMID:12588852
- Cripto (cripto, EGF-CFC family member): Cripto<tm1Mms>/Cripto<tm2Mms> PMID:16291788; Cripto<tm2Mms>/Cripto<tm2.1Mms> PMID:16291788
- Nodal (nodal growth differentiation factor): Nodal<tm1Mku>/Nodal<tm1.1Mku> PMID:11311163
- Ssbp3 (single-stranded DNA binding protein 3): Ssbp3<Tg(SOD1)1Hssk>/Ssbp3<Tg(SOD1)1Hssk> PMID:15857913
